GO term: catechol catabolic process, ortho-cleavage
Species: Candida albicans SC5314
Database: Gene Ontology annotations
Description: The chemical reactions and pathways resulting in the breakdown of catechol via the ortho-cleavage pathway, in which the catechol aromatic ring is broken between the two carbon atoms bearing hydroxyl groups.
Identifier: GO:0019615
Synonyms: catechol breakdown, ortho-cleavage; catechol degradation, ortho-cleavage
Parent terms: is a catechol-containing compound catabolic process; is a beta-ketoadipate pathway
Aspect: biological process
Evidence codes: IDA direct assay

Genes annotated directly (1):
- HQD2: acts upstream of or within, IDA PMID:17089147
